Organism: Caenorhabditis elegans
Source: WormEnrichr library Coexpression Predicted GO Molecular Function 2018
Set type: genes predicted for the term from their co-expression with genes already linked to it

Genes (200):
xpo-3, smgl-2, dis-3, pik-1, rme-2, F22G12.4, ssl-1, lex-1, zyg-8, cdc-48.1, parg-1, R06F6.8, xpd-1, Y119D3B.14, ego-1, wee-1.3, pold-1, dog-1, ppfr-4, zfr-1, alkb-8, icp-1, vps-54, emb-4, hsp-90,
uba-2, pod-1, rtel-1, pifk-1A, iars-1, gop-1, tat-3, egl-45, cye-1, cpsf-1, nsun-2, zyg-9, rpoa-2, clk-2, mre-11, atm-1, ced-3, psme-4, vars-1, mrp-4, npp-9, ani-1, rskn-1, nprt-1, thoc-2,
Y53C12B.1, vps-16, rpn-1, ddb-1, F46F11.1, cku-70, apc-17, ani-2, Y57A10A.31, F23H11.2, ced-7, egg-4, xpf-1, sin-3, xpb-1, rpc-1, vha-7, par-4, gcn-2, rpn-2, elpc-1, scc-1, glp-1, drp-1, prp-8,
iars-2, dhc-1, such-1, xpc-1, met-2, chl-1, cua-1, msh-5, scc-3, par-3, ppw-1, bmk-1, K04C2.2, dcr-1, trr-1, puf-8, cul-3, pole-1, kin-4, phka-1, tbc-9, msh-2, gmps-1, ears-1, fcho-1,
mtr-4, sart-3, rde-1, pms-2, snrp-200, him-1, rga-3, polq-1, prg-1, mrp-7, toe-1, dna-2, vps-35, parn-1, rpb-2, kca-1, wago-1, gld-1, wrn-1, npp-14, ama-1, gpa-16, npp-10, qns-1, mdt-17,
vps-15, glh-2, him-6, znfx-1, atl-1, cdc-48.2, uba-1, sdha-2, marc-6, drh-3, chs-1, ocrl-1, glh-3, rpoa-1, cars-1, gla-3, K12D12.5, Y48C3A.20, let-363, ife-3, T16G12.6, ptc-1, fbf-2, tars-1, rrf-3,
mut-7, perm-1, let-716, luc-7L3, tbcd-1, ipla-3, prde-1, cmtr-1, lars-1, nte-1, depd-5, msh-6, parp-1, apc-1, klp-18, tbck-1, W06E11.1, sinh-1, F52C6.3, Y54E10A.11, nfx-1, ZK973.1, nmy-2, lin-41, smg-1,
klp-19, cyk-3, hira-1, eel-1, skih-2, glh-1, vbh-1, rnp-8, kdin-1, fnci-1, rad-50, ubr-1, ythc-2, tim-1, csr-1, athp-2, hsp-1, T05H10.1, K02F3.12, taf-6.2, ubr-4, sel-5, sep-1, imb-3, disl-2

Gene set: ATP-dependent 3'-5' DNA helicase activity (GO:0043140)
